Organism: Homo sapiens
Source: Enrichr library Enrichr Users Contributed Lists 2020
Set type: gene lists contributed by users
Resource: https://maayanlab.cloud/Enrichr

Genes (181):
ABCG1, RGS3, STUB1, HELQ, ACD, ZNF384, CASZ1, NCKAP5, DEDD, PRR27, THRA, PPIL2, USP17L28, MAN1C1, TTC39A, TP63, HAUS2, MBD1, MT1X, GUCD1, ICE2, NECTIN3, ETV1, FAM217A, CR2,
HLF, RGN, SMAD2, USP17L10, PCNX2, GFRA2, ETNK1, PRKACA, FAM53B, SSPN, USP17L7, CNEP1R1, POM121B, USP17L11, POM121C, IFT46, TPPP2, OR2T2, USP17L18, RCBTB2, BICC1, ERICH6, AQP4, CTSW, ZNF208,
RNF212B, USP17L27, CCNA2, STIP1, ESRRG, HAVCR2, USP17L25, TKTL1, KDM5A, IST1, NLRP14, PDCD6, ABI1, AOPEP, SLIT1, EMC1, ZNF107, HRH1, DHRSX, USP17L17, DPY19L2P2, SPINT2, TEFM, FZD3, DGKG,
SCAMP5, SHB, SUMF1, JAK3, SETDB1, FAM219A, BLK, USP17L19, USP17L30, USP17L4, AMT, ZNF729, NETO2, EPHX3, ATF6B, TFCP2, CCDC149, MAPKBP1, OR2T35, CDCA7, SEL1L3, PDE4DIP, USP17L20, CHST2, TBC1D2B,
STAT5A, FGD4, POM121, USP17L22, RFX6, NAT1, SH3BP2, SLC25A13, USP17L2, CKAP2, USP17L3, PRR13, ABHD14B, USP17L6P, RBM4, SLC25A30, ACTR6, SCMH1, USP17L15, DPY19L2P1, USP17L12, ADAMTS16, KLHL1, USP17L24, ABHD15,
CALML4, KIF22, OSBPL10, MTUS1, USP17L13, NUSAP1, BCAS3, RHOH, NAT2, TLR4, USP17L8, FGF14, IL15RA, MPDZ, ZNF768, PKMYT1, CAMK1D, CDK10, MT2A, NEIL3, NLRP3, EPM2AIP1, CNTN5, ACBD4, RNF34,
USP17L1, KLHL12, ENTPD4, INTS12, TRDN, CELF1, NIPBL, RAB40C, USP17L29, TRPV3, GHRL, GAS2, BRF1, USP17L26, FCAMR, ALMS1, USP17L5, USP17L21, CRB1, ZNF91, SAYSD1, AP1M1, DPY19L2, ZBP1, ATG12,
OR1L8, FREM2, WWC2, NLRC5, ZNF99, RNF181

Gene list: mIR17 over mice
